microRNA set: Gpnmb
Species: Mus musculus
Database: miEAA, miRTarBase mature

microRNAs (1):
- mmu-miR-1903
